Organism: Homo sapiens
Source: miEAA, GO Annotations indirect mature

microRNAs (176):
hsa-miR-524-5p, hsa-miR-6809-3p, hsa-miR-504-3p, hsa-miR-6842-3p, hsa-miR-660-3p, hsa-miR-551b-5p, hsa-miR-4769-3p, hsa-miR-335-5p, hsa-miR-2355-5p, hsa-miR-6747-3p, hsa-miR-6133, hsa-miR-19b-1-5p, hsa-miR-513c-3p, hsa-miR-6738-3p, hsa-miR-513a-5p, hsa-miR-6879-3p, hsa-miR-7111-3p, hsa-miR-4649-3p, hsa-let-7i-5p, hsa-miR-3680-3p, hsa-miR-4422, hsa-miR-6817-5p, hsa-miR-450b-5p, hsa-miR-202-3p, hsa-miR-19a-5p,
hsa-miR-194-3p, hsa-miR-6873-5p, hsa-miR-24-3p, hsa-miR-6785-5p, hsa-miR-6870-5p, hsa-miR-6754-5p, hsa-miR-214-5p, hsa-miR-149-3p, hsa-miR-4728-5p, hsa-miR-4328, hsa-miR-4282, hsa-miR-4458, hsa-miR-942-5p, hsa-miR-125a-5p, hsa-miR-3190-5p, hsa-miR-1296-3p, hsa-miR-454-3p, hsa-miR-4727-5p, hsa-miR-513a-3p, hsa-miR-1279, hsa-miR-4441, hsa-miR-200c-3p, hsa-miR-7111-5p, hsa-miR-3666, hsa-miR-4635,
hsa-miR-433-3p, hsa-miR-759, hsa-miR-484, hsa-miR-588, hsa-miR-33a-5p, hsa-miR-3657, hsa-miR-4295, hsa-miR-6739-5p, hsa-miR-6833-3p, hsa-miR-4481, hsa-miR-6740-3p, hsa-miR-3529-5p, hsa-let-7c-5p, hsa-miR-122-5p, hsa-miR-6130, hsa-miR-7974, hsa-miR-130a-3p, hsa-miR-198, hsa-miR-1294, hsa-miR-5094, hsa-miR-670-3p, hsa-let-7f-5p, hsa-miR-8060, hsa-miR-26b-5p, hsa-miR-3135b,
hsa-miR-7154-5p, hsa-miR-6825-5p, hsa-let-7d-5p, hsa-miR-6880-3p, hsa-miR-1281, hsa-miR-6127, hsa-miR-6849-3p, hsa-let-7g-5p, hsa-miR-199a-5p, hsa-miR-7153-3p, hsa-miR-3612, hsa-miR-3927-3p, hsa-let-7e-5p, hsa-miR-520d-5p, hsa-miR-1277-5p, hsa-miR-124-3p, hsa-miR-3153, hsa-miR-2110, hsa-miR-3606-3p, hsa-miR-6769b-3p, hsa-miR-33b-5p, hsa-miR-5193, hsa-miR-6077, hsa-miR-4271, hsa-miR-6499-3p,
hsa-miR-2467-3p, hsa-miR-301b-3p, hsa-miR-1298-5p, hsa-miR-6811-3p, hsa-miR-4510, hsa-miR-8063, hsa-miR-1197, hsa-miR-3679-3p, hsa-miR-215-3p, hsa-miR-6773-3p, hsa-miR-301a-3p, hsa-miR-6886-3p, hsa-miR-507, hsa-miR-6831-5p, hsa-miR-491-5p, hsa-miR-5698, hsa-miR-605-5p, hsa-miR-6793-3p, hsa-miR-543, hsa-miR-143-5p, hsa-miR-6780b-5p, hsa-miR-6765-5p, hsa-miR-3191-5p, hsa-miR-6733-5p, hsa-miR-4710,
hsa-miR-5787, hsa-miR-4701-5p, hsa-miR-4669, hsa-miR-3652, hsa-miR-6722-5p, hsa-miR-4430, hsa-miR-4668-3p, hsa-miR-6800-5p, hsa-miR-650, hsa-miR-648, hsa-miR-4723-5p, hsa-miR-6511a-5p, hsa-miR-4745-5p, hsa-miR-98-5p, hsa-let-7b-5p, hsa-miR-4725-3p, hsa-miR-4723-3p, hsa-miR-500b-3p, hsa-miR-6779-3p, hsa-miR-6873-3p, hsa-miR-155-5p, hsa-miR-1827, hsa-miR-1-3p, hsa-miR-6129, hsa-miR-130b-3p,
hsa-miR-6514-3p, hsa-miR-5001-3p, hsa-miR-4787-5p, hsa-miR-3197, hsa-miR-4500, hsa-miR-7114-5p, hsa-miR-557, hsa-miR-379-5p, hsa-let-7a-5p, hsa-miR-6728-3p, hsa-miR-488-3p, hsa-miR-6845-3p, hsa-miR-4270, hsa-miR-4505, hsa-miR-4279, hsa-miR-1910-3p, hsa-miR-889-5p, hsa-miR-4687-3p, hsa-miR-6074, hsa-miR-19b-2-5p, hsa-miR-6883-5p, hsa-miR-4768-5p, hsa-miR-3183, hsa-miR-664a-3p, hsa-miR-5693,
hsa-miR-335-3p

microRNA set: regulation of systemic arterial blood pressure by endothelin (GO:0003100)
